Organism: Mus musculus
Source: miEAA, miRTarBase mature

microRNAs (2):
mmu-miR-188-3p, mmu-miR-3057-3p

microRNA set: Med13l
